# Aspartylglucosaminidases (AGA)

Organism: Drosophila melanogaster
Source: FlyBase gene groups

Members (3):
- CG10474 (uncharacterized protein)
- CG1827 (uncharacterized protein)
- CG4372 (uncharacterized protein)

Identifier: FBgg0002096
Parent terms: subgroup of Carbon-nitrogen hydrolases of linear amides (CNHLA)
